Organism: Drosophila melanogaster
Source: Alliance of Genome Resources disease annotations
Evidence codes: IEA electronic annotation

Associated genes (4):
- ClC-a (Chloride channel-a): implicated via orthology, IEA based on CLCN2 (Hsa)
- fs(1)h (female sterile (1) homeotic): implicated via orthology, IEA based on BRD2 (Hsa)
- PKD (Protein Kinase D): implicated via orthology, IEA based on Prkd1 (Mmu)
- tbrd-1 (testis-specifically expressed bromodomain containing protein-1): implicated via orthology, IEA based on BRD2 (Hsa)

Further genes annotated to more specific terms (1):
- CG42366 (uncharacterized protein)

Disease: juvenile myoclonic epilepsy
A adolescence-adult electroclinical syndrome that is characterized by brief, involuntary twitching of a muscle or a group of muscles (myoclonus) early in the morning with onset between 12 and 18 years.
Identifier: DOID:4890
Synonyms: Adolescent Myoclonic Epilepsies; Adolescent Myoclonic Epilepsy; EJM; impulsive petit mal; Impulsive Petit Mal Epilepsy; Janz Impulsive Petit Mal
Parent terms: is a adolescence-adult electroclinical syndrome; is a Myoclonic Epilepsies
Child terms with annotated genes: juvenile myoclonic epilepsy 10 (1)
